Organism: Danio rerio
Source: FishEnrichr library GO Biological Process 2018
Set type: genes annotated to a Gene Ontology biological process

Genes (10):
foxd5, foxh1, itga5, mespaa, mespab, mespba, mespbb, rap1b, ripply1, ripply2

Gene set: somite rostral/caudal axis specification (GO:0032525)
